# mmu-miR-196a-5p

Organism: Mus musculus
Source: DIANA-TarBase v9

Targets supported by HITS-CLIP (450):
Rlim Prpf40a Atxn7l3b Rcor1 Pcgf5 Spen Gatd3a F2r Rps27l Cbx6 Slc26a2 Usp31 G2e3 Helq Nectin4 Pcna Cdc34 Pan3 Fbxo30 Ddx3x Larp4b Ergic3 Kansl3 Peg3 Iqgap1
Jun Inpp5d Uhrf1 Tm2d2 Pold3 Nup98 Gzmb Ypel3 Nek2 Lrch3 Smc3 Micall1 Zfp507 Scd2 Paip2 Slc5a3 Xrcc2 Eme2 Gsk3b Ddx21 Yap1 Celf2 Acly Dnajb11 Stambp
Snx17 Ddr1 Rbbp4 Mia2 Zfr Arl5b Stx6 Lfng Midn Fam199x Ywhaz Stxbp3 Cdh1 Pdik1l Smchd1 Usp32 Mki67 Iffo2 Xpo4 Atp2a2 Cep350 Spdl1 Cramp1 Cep120 Rbm12
Hsd17b4 Xpot Nrf1 Cad Orc6 Rps15a Ddx20 Clip1 Dcaf12 Arf1 Secisbp2l Kbtbd2 Stat4 Cdc42 Mycbp2 Ncbp1 Zfp81 Dtx4 Pstpip1 Penk Tnrc6a Gga3 Vps54 Chmp2b Edrf1
Cpped1 H1f4 Spopl Rmnd5a Cdca8 Tnks2 Myb Cd19 Phf20l1 Ccr7 Nusap1 Rab8b Yipf1 Nploc4 Gpat4 Lcp2 Rpl8 Fhip2a Anln Scaf1 Tial1 Jag2 Knop1 Ccng2 Tollip
Gnai3 Atg9a Urgcp Golm2 Aars1 Gm20716 H1f0 Tnfrsf8 Eif5a Acads Trp53inp1 Slc25a45 C1galt1 Nampt Afdn Ints8 Nfatc3 Pgm1 Chd9 Eif3a Med1 Ddhd2 Tmem64 Klhl42 Cct5
Chd7 Kif5b Dicer1 Pbrm1 Snd1 Pskh1 Sephs2 Cd69 Elmo2 Ppwd1 Tnrc6b Capza2 Prpf8 Ldlr Pik3cd Ccm2 Zbtb38 Zranb2 Setd1a Rimoc1 Zfp36l2 Cybc1 Rad23b Pigo Nup153
Ell Rock1 Calm3 Zzz3 Ndufb1 Clasp2 Ahnak B4galt1 Gm49388 Kif13b Klhl28 Spata6 Bltp2 Pdp2 H3c7 Suz12 Lats1 H2bc14 Rpa1 Hipk1 Dusp1 Hsp90ab1 Rnd3 Metap1 St13
Met Etf1 Slc16a3 Limd2 Apob Ddx54 Grcc10 Sulf1 Myc Gigyf1 Skp1 Bcl2 Ndufa13 Slc25a10 Adnp Taok1 Nipsnap3b Hectd1 Dcaf10 Sack1d Rsl1d1 Chd4 Tor1aip1 Atp6v1a Sdhd
Usp24 Basp1 Ksr1 Lbh Zfp292 Abhd3 Tns1 Itpr3 Sec31a Phlda3 Kmt2a Chd2 Zfp758 Bicd2 Kifc5b Abce1 Rnf181 Pfkfb3 Ptcd2 Rubcn Hip1r B9d2 Ddx52 Gramd1b Sbf1
Ubfd1 Cdc42bpg Rbm12b1 Msmo1 Ppp4r3b Csnk1a1 Aebp2 Ddx18 Slc37a2 Nfya Tyw2 Dcp2 Ccdc88c Cyb5b Setd1b Ccnd2 Rhbdd1 Ank2 Aff4 Pfn1 Mef2d Ap1ar Trappc10 Ncaph2 Ccny
Plagl2 Txnrd1 Socs1 Itgb2 Phlpp2 Dipk2a Itpkb Cmip Exo1 Nvl Hspa4 Timp3 Dlk1 Naa25 Setd5 Gorasp2 Cd81 Cdc6 H2bc3 Uap1 Wasl Rasgrp1 Zbtb7b Tes Ankhd1
Gimap6 Pptc7 Gm45234 Dpysl2 Tmed5 Kbtbd11 Wrn Ppp1r15b Pak4 Qki Hinfp Syncrip Irf4 Top2a Ttll4 Icmt Ripk4 Tgfbr1 Rab2a Tfam Dnmbp Cntrl H1f5 Sgms1 Susd6
Atxn7l1 Wbp1l Mtf1 Tasor2 Rap2b Notch2 Hcfc1 Plscr3 Hnrnpul2 Alms1 Gopc Apobec3 Ptprc Dnmt1 Tmem170 Eif4a3 Gltp Akap13 Eri1 H2bc13 Cldn4 Gm20537 Bsn Phldb2 Tube1
Ythdf3 Klf6 Map3k7 Zmat3 Rsf1 Clcn7 Tkt Cox11 Ccnt2 Fbxo11 P2ry10 Fbxo5 Vps26b Def6 Mapk8ip3 Nrros Mars1 Erbb3 Cnot9 Polr2a Pcolce2 Dgkd Ep300 Pim1 Adissp
Glyr1 Enc1 Ccar2 Rundc1 Rbm15b Krt7 Rnf111 Ireb2 Dph7 Spcs3 Med25 Rnf19a Epha1 Kpnb1 Rabep1 Avl9 Ano6 Jmjd1c Golga3 Rap2c Rsu1 Ikzf2 Dram2 Ube2h Mob1b
Ddx50 Dock8 Cs Dusp5 Heca Bcor Icos Atad2 Nuak2 Tmed8 Suco Appl1 Vps50 Nopchap1 Camsap2 Slc25a5 Clint1 C1qbp Fbxo48 Zeb1 Map3k1 Thy1 Plekha3 Nup160 Reep3
Zfp871 Vcpip1 Abcc5 Cpeb2 Crtc2 Trim32 Rprd2 Pura Smug1 Emsy Nemf Zap70 Exosc5 Pom121 Zcchc2 Zfp367 Sack1h Psma7 Sp1 Rb1 Fem1c Rnf11 Cltc Ube3a Mnt

Targets supported by qCLASH (15):
Cav1 Ccnb1 Chchd3 Decr2 Eif4a1 Hoxb8 Kansl2 Mrpl51 mt-Co2 mt-Nd2 mt-Nd5 Or10c1 Parp2 Rcc2 Slc12a4
